Gastric lymphoma
Homo sapiens, Human Phenotype Ontology gene annotations

Lymphoma that originates in the stomach itself.

Identifier: HP:0045038
Synonyms: Primary gastric lymphoma
Parent terms: is a Lymphoma; is a Neoplasm of the stomach

Genes with this phenotype in their diseases (1):
- BCL10 (BCL10 immune signaling adaptor): extranodal marginal zone lymphoma of mucosa-associated lymphoid tissue (OMIM:137245)
